NFIC_HepG2_hg19_2 (part 2 of 2)
Homo sapiens, Harmonizome dataset ENCODE Transcription Factor Binding Site Profiles

Set type: transcription factor binding site profile
Association: gene-transcription factor binding site profile associations by binding of transcription factor near transcription start site of gene in cell line
Measurement: transcription factor DNA-binding by ChIP-seq

Genes, continued:
MRPL40, MRPL42, MRPL43, MRPL44, MRPL45, MRPL45P2, MRPL46, MRPL47, MRPL48, MRPL49, MRPL50, MRPL53, MRPL54, MRPL55, MRPL57, MRPL58, MRPS10, MRPS11, MRPS12, MRPS14, MRPS15, MRPS16, MRPS17, MRPS18C, MRPS21,
MRPS23, MRPS24, MRPS26, MRPS27, MRPS28, MRPS31, MRPS33, MRPS34, MRPS35, MRPS5, MRPS7, MRPS9, MSANTD3, MSANTD4, MSH2, MSH6, MSL1, MSL2, MST1, MST1P2, MT2A, MTBP, MTCH1, MTERF1, MTERF3,
MTERF4, MTF2, MTFP1, MTFR2, MTG2, MTHFD2L, MTHFR, MTHFSD, MTIF2, MTIF3, MTMR12, MTMR14, MTMR2, MTMR4, MTMR9, MTNAP1, MTOR, MTR, MTRES1, MTREX, MTRF1L, MTRFR, MTSS1, MTTP, MTUS1,
MUS81, MVB12A, MVD, MVK, MXD1, MYADM, MYBBP1A, MYC, MYDGF, MYG1, MYH7B, MYL12A, MYL12B, MYL6, MYLK-AS1, MYNN, MYO18A, MYO19, MYO9B, MYOM1, MYORG, MYRF-AS1, MZF1, MZT1, MZT2A,
MZT2B, N4BP1, N4BP2L1, N4BP2L2, NAA15, NAA20, NAA35, NAA38, NAA50, NAA80, NAALAD2, NAB2, NABP1, NACA, NACC1, NADK2, NAGK, NAGLU, NAGPA, NAIF1, NANP, NAPA, NARF, NARS1, NARS2,
NAT10, NAT9, NBAS, NBN, NBPF1, NBR1, NBR2, NCAPG, NCAPH2, NCBP1, NCBP2, NCDN, NCEH1, NCK1, NCOA3, NCOA4, NCOA7, NCOR1, NDC1, NDC80, NDE1, NDOR1, NDRG2, NDUFA11, NDUFA12,
NDUFA13, NDUFA2, NDUFA5, NDUFA9, NDUFAB1, NDUFAF1, NDUFAF3, NDUFAF4, NDUFAF5, NDUFAF7, NDUFAF8, NDUFB1, NDUFB3, NDUFB5, NDUFB6, NDUFB7, NDUFB9, NDUFC1, NDUFC2, NDUFC2-KCTD14, NDUFS1, NDUFS3, NDUFS4, NDUFS7, NDUFV2,
NEAT1, NECAP1, NEDD8, NEDD8-MDP1, NEIL2, NEK10, NEK2, NEK3, NEK4, NEK6, NEK8, NEMP2, NEU1, NEU4, NEURL2, NFAT5, NFATC2IP, NFATC3, NFE2L1, NFE2L2, NFIA, NFKB1, NFKBIA, NFKBIL1, NFKBIZ,
NFS1, NFU1, NFX1, NFYA, NFYC, NGDN, NGEF, NGLY1, NGRN, NHEG1, NHEJ1, NHLRC1, NHLRC2, NHLRC3, NHP2, NHSL1, NIBAN1, NIBAN2, NICN1, NID1, NIF3L1, NIP7, NIPAL2, NIPSNAP1, NKAP,
NKAPD1, NKAPP1, NKD1, NKIRAS1, NKIRAS2, NLK, NLRC4, NME1, NME1-NME2, NME2, NME3, NME6, NMNAT1, NMRK1, NMT1, NOA1, NOB1, NOC3L, NOC4L, NOCT, NOL10, NOL11, NOL6, NOL7, NOL8,
NOL9, NOLC1, NOM1, NOP10, NOP14, NOP14-AS1, NOP16, NOP53, NOP56, NOP58, NOP9, NOSIP, NPAS4, NPC1, NPC1L1, NPLOC4, NPRL3, NQO1, NQO2, NR0B2, NR1D1, NR1H2, NR1H3, NR1H4, NR1I3,
NR2C2, NR2F1, NR2F6, NR6A1, NRAS, NRBF2, NRBP1, NRDC, NRDE2, NRSN2, NSA2, NSL1, NSMCE2, NSRP1, NSUN3, NSUN4, NSUN5, NSUN6, NTAN1, NTHL1, NUBP1, NUBPL, NUCKS1, NUCLEOLIN, NUDCD1,
NUDCD3, NUDT13, NUDT15, NUDT3, NUDT5, NUDT7, NUDT9, NUF2, NUFIP2, NUMA1, NUMB, NUP107, NUP153, NUP155, NUP205, NUP214, NUP35, NUP42, NUP43, NUP54, NUP62, NUP85, NUP98, NUS1, NUSAP1,
NUTF2, NVL, NXF1, NXT1, NXT2, OARD1, OAZ1, OBI1, OBSL1, OCEL1, ODAD3, ODAD4, ODC1, ODR4, OGA, OGFOD2, OGFR, OGG1, OGT, OIP5, OIP5-AS1, OIT3, OLA1, OLMALINC, OPA1,
OPA3, OPN1SW, ORAI3, ORC1, ORC2, ORC4, ORM2, ORMDL1, ORMDL2, ORMDL3, OS9, OSBP, OSBPL3, OSBPL6, OSBPL8, OSER1, OSGEP, OSGEPL1, OSGIN1, OST4, OSTC, OSTF1, OTUD6B, OTUD7B, OTULIN,
OTX1, OXA1L, OXLD1, OXNAD1, OXSM, OXSR1, P3H4, P4HB, PA2G4, PA2G4P4, PAAF1, PABIR1, PABPC1, PABPN1, PACRG, PACSIN2, PACSIN3, PAF1, PAFAH1B2, PAFAH1B3, PAFAH2, PAGR1, PAH, PAICS, PAIP2,
PAK1IP1, PALB2, PALM3, PAN2, PANK1, PANK2, PANX1, PAOX, PAPOLA, PAQR7, PARD6A, PARK7, PARL, PARP2, PARP3, PART1, PAXIP1, PBK, PBLD, PBRM1, PCBD2, PCBP1, PCBP1-AS1, PCBP2, PCED1A,
PCGF1, PCGF2, PCGF5, PCID2, PCIF1, PCK1, PCK2, PCM1, PCMT1, PCNA-AS1, PCNP, PCYT1A, PCYT2, PDAP1, PDCD10, PDCD6, PDCD6IP, PDCL3, PDE12, PDE4A, PDE4D, PDE6D, PDF, PDHB, PDK2,
PDP2, PDSS2, PDXP, PECR, PEG10, PELP1, PEMT, PER2, PERP, PET100, PEX1, PEX11G, PEX12, PEX13, PEX14, PEX19, PEX2, PEX3, PEX39, PEX6, PFDN4, PFKFB1, PFKFB4, PFKM, PFN1,
PGAM5, PGAP2, PGAP3, PGC, PGF, PGK1, PGLS, PGM2L1, PGM3, PGP, PGPEP1, PGRMC2, PGS1, PHAF1, PHAX, PHB1, PHB2, PHETA1, PHF1, PHF10, PHF12, PHF14, PHF23, PHF5A, PHF8,
PHIP, PHKG2, PHLDA1, PHLDB2, PHLPP1, PHOSPHO2, PHOSPHO2-KLHL23, PHPT1, PHRF1, PHYHIPL, PI4KB, PIBF1, PICALM, PIF1, PIGF, PIGG, PIGK, PIGL, PIGM, PIGO, PIGT, PIGU, PIGW, PIH1D1, PIH1D2,
PIK3CA, PIK3R3, PIK3R4, PIKFYVE, PIM1, PIM3, PIP4K2B, PIP4P1, PIP5K1A, PIPOX, PITX2, PIWIL2, PJVK, PKIB, PKIG, PKLR, PKM, PKMYT1, PKN2, PKP4, PLA2G2E, PLAAT5, PLAC8, PLCXD1, PLD1,
PLD3, PLEKHA3, PLEKHA7, PLEKHA8, PLEKHA8P1, PLEKHB2, PLEKHG2, PLEKHG6, PLEKHH3, PLEKHJ1, PLEKHM3, PLEKHS1, PLGLA, PLIN1, PLIN2, PLIN5, PLK1, PLK3, PLK4, PLOD2, PLS1, PLSCR5, PLXNB1, PMF1, PMF1-BGLAP,
PMM1, PMM2, PMS1, PMS2, PMVK, PNISR, PNKD, PNKP, PNN, PNO1, PNPLA3, PNPLA6, PNPLA8, PNPO, PNPT1, PNRC1, POC1A, POC5, POFUT3, POGZ, POLD4, POLDIP2, POLDIP3, POLE3, POLE4,
POLG, POLG2, POLH, POLL, POLQ, POLR1A, POLR1B, POLR1C, POLR1F, POLR1G, POLR1H, POLR2A, POLR2B, POLR2D, POLR2E, POLR2H, POLR2L, POLR2M, POLR3A, POLR3B, POLR3D, POLR3E, POLR3F, POLR3G, POMT2,
POP1, POP7, POR, POT1, POU2F1, PPA1, PPARGC1A, PPAT, PPCDC, PPFIBP1, PPIG, PPIH, PPIL1, PPIL2, PPIL3, PPIL4, PPM1B, PPM1D, PPM1G, PPM1H, PPM1K, PPME1, PPOX, PPP1CB, PPP1R12B,
PPP1R12C, PPP1R13L, PPP1R15B, PPP1R21, PPP1R27, PPP1R37, PPP1R3C, PPP1R3E, PPP1R8, PPP1R9B, PPP2CA, PPP2R3B, PPP2R3C, PPP2R5A, PPP3R1, PPP4C, PPP4R3A, PPP4R3B, PPP6C, PPP6R1, PPP6R3, PPT1, PPWD1, PRADC1, PRC1,
PRCC, PRCP, PRDM10, PRDM10-DT, PRDX1, PRDX2, PRDX3, PRDX5, PRELID2, PREPL, PRH1-PRR4, PRICKLE4, PRIM1, PRKAG1, PRKCD, PRKCI, PRKCSH, PRKDC, PRKN, PRKRA, PRLR, PRM1, PRMT1, PRMT2, PRMT3,
PRMT5, PRMT7, PRMT9, PROC, PRODH2, PRORP, PRORSD1P, PROSER1, PROX1, PRP4K, PRPF3, PRPF31, PRPF38A, PRPF40A, PRPF6, PRPF8, PRPSAP1, PRR11, PRR12, PRR14, PRR14L, PRR19, PRR35, PRRG2, PRRT2,
PRXL2A, PSAT1, PSD, PSIP1, PSMA3, PSMA3-AS1, PSMA5, PSMA6, PSMB1, PSMB10, PSMB3, PSMB5, PSMB6, PSMB7, PSMC2, PSMC3, PSMC3IP, PSMC4, PSMC5, PSMC6, PSMD1, PSMD11, PSMD14, PSMD2, PSMD3,
PSMD4, PSMD6, PSMD7, PSMD9, PSME2, PSME3, PSME3IP1, PSME4, PSMG3, PSPH, PTAR1, PTBP1, PTCD2, PTCD3, PTDSS1, PTEN, PTGR2, PTK2, PTMA, PTP4A1, PTP4A2, PTPN1, PTPN12, PTPN23, PTPN4,
PTPRG, PTPRH, PTPRK, PTRH2, PTRHD1, PTTG2, PUM1, PUM3, PURB, PUS1, PUS10, PUS3, PWP1, PWWP2A, PXDC1, PXT1, PYCR2, PYGL, PYGO2, PYM1, PYROXD2, QKI, QPCTL, QPRT, QTRT1,
QTRT2, R3HDM1, RAB11A, RAB11B, RAB14, RAB17, RAB1A, RAB1B, RAB2B, RAB33B, RAB34, RAB37, RAB3GAP1, RAB42, RAB43, RAB5A, RAB5B, RAB5C, RAB5IF, RAB8A, RABEP2, RABEPK, RABGGTA, RABGGTB, RACGAP1,
RACK1, RAD1, RAD17, RAD18, RAD21, RAD21-AS1, RAD50, RAD51C, RAD52, RAD54L, RAD9A, RAD9B, RAF1, RALA, RALBP1, RALGAPA1, RALGAPA2, RALGPS2, RAMAC, RAMP1, RANBP1, RANBP10, RANBP2, RANBP6, RANBP9,
RANGAP1, RAP1GAP, RAP2A, RAP2B, RAP2C, RAPGEF1, RAPGEF5, RAPGEF6, RARS1, RASSF10, RASSF7, RAVER1, RB1, RBBP4, RBBP5, RBBP6, RBCK1, RBFOX2, RBIS, RBKS, RBL1, RBM12, RBM14, RBM14-RBM4, RBM15,
RBM25, RBM26, RBM26-AS1, RBM27, RBM28, RBM34, RBM39, RBM4, RBM42, RBM45, RBM48, RBM5, RBM7, RBM8A, RBMS1, RBMX, RBMXL1, RBP4, RBP5, RBPJ, RBPMS, RBSN, RBX1, RC3H2, RCBTB1,
RCBTB2, RCC1, RCCD1, RCHY1, RCOR1, RCOR3, RDH14, RECQL, RECQL5, REP15, REPIN1, REPS1, RESF1, RETREG2, RETSAT, REV3L, REX1BD, REXO4, RFC1, RFC3, RFC4, RFC5, RFESD, RFT1, RFWD3,
RFX1, RFX3, RFXANK, RGL2, RGS5, RHBDD3, RHBDF2, RHBG, RHOA, RHOB, RHOF, RHOT2, RIC8B, RIDA, RIF1, RIGI, RILP, RIMOC1, RIN1, RIN2, RINT1, RIOK1, RIOK2, RIPK2, RIPK4,
RIPOR3, RIT1, RITA1, RLIG1, RMDN3, RMI1, RMND1, RMP64, RMRP, RNASE4, RNASEH1, RNASEK, RNASEK-C17orf49, RNASET2, RND1, RNF10, RNF111, RNF114, RNF121, RNF123, RNF128, RNF13, RNF130, RNF139, RNF144B,
RNF149, RNF167, RNF181, RNF185, RNF19A, RNF213, RNF31, RNF4, RNF41, RNF43, RNF44, RNF5P1, RNF7, RNF8, RNFT2, RNPC3, RNPEP, RNU11, RNU12, RNU4ATAC, RNU6ATAC, RO60, ROCK2, ROMO1, RPA2,
RPAP1, RPE, RPF2, RPGRIP1L, RPH3AL, RPIA, RPL10, RPL10A, RPL11, RPL12, RPL13, RPL13A, RPL13AP5, RPL15, RPL17, RPL17-C18orf32, RPL18, RPL18A, RPL19, RPL21, RPL21P28, RPL22, RPL22L1, RPL23, RPL23A,
RPL24, RPL26, RPL26L1, RPL27, RPL27A, RPL28, RPL29, RPL3, RPL30, RPL31, RPL32, RPL32P3, RPL34, RPL35, RPL35A, RPL36AL, RPL37, RPL37A, RPL38, RPL4, RPL41, RPL5, RPL6, RPL7L1, RPL9,
RPLP0, RPLP1, RPLP2, RPN1, RPN2, RPP14, RPP38, RPP38-DT, RPP40, RPPH1, RPRD1B, RPRD2, RPS10, RPS10-NUDT3, RPS11, RPS12, RPS13, RPS14, RPS15, RPS15A, RPS16, RPS19, RPS19BP1, RPS2, RPS20,
RPS21, RPS23, RPS24, RPS25, RPS26, RPS27, RPS27A, RPS29, RPS3, RPS3A, RPS5, RPS6, RPS6KA3, RPS6KA5, RPS6KB1, RPS6KB2, RPS7, RPS8, RPS9, RPTOR, RPUSD3, RPUSD4, RRAGA, RRAGB, RRAGC,
RRAS, RRBP1, RRM2, RRN3P3, RRP15, RRP7A, RRP9, RRS1, RSAD1, RSL1D1, RSL24D1, RSPH3, RSPH6A, RSPRY1, RSRC2, RSRP1, RTEL1, RTEL1-TNFRSF6B, RTF2, RTKN, RTL10, RTN3, RTN4, RTTN, RUNDC1,
RUSF1, RUVBL1, RWDD1, RWDD2A, RXFP4, S100A13, S100A4, S100P, S100PBP, SAA4, SACK1D, SACK1G, SACM1L, SAE1, SAMD10, SAMHD1, SAP30, SAP30BP, SAR1A, SAR1B, SARDH, SARM1, SARNP, SARS2, SART1,
SART3, SASH1, SASS6, SAV1, SAXO2, SBK3, SCAF1, SCAF11, SCAF8, SCAMP4, SCAND1, SCAND2P, SCAND3, SCARA3, SCARNA16, SCARNA2, SCARNA27, SCD, SCFD1, SCFD2, SCMH1, SCML1, SCN9A, SCNM1, SCO1,
SCO2, SCRIB, SCRN2, SCRN3, SCYL3, SDAD1, SDC2, SDCCAG8, SDF2, SDHAF2, SDHAF3, SDHAP3, SDHC, SDR39U1, SEC11A, SEC11C, SEC13, SEC14L1, SEC14L4, SEC22B, SEC23A, SEC23B, SEC23IP, SEC24A, SEC24C,
SEC31A, SEC61G, SECISBP2, SECISBP2L, SEH1L, SEL1L, SELENOF, SELENOI, SELENOK, SELENOP, SELENOT, SELENOW, SEM1, SEMA4C, SEMA4G, SENP1, SENP7, SEPHS2, SEPSECS, SEPTIN2, SEPTIN7, SEPTIN7P2, SEPTIN9, SERAC1, SERBP1,
SERINC1, SERINC4, SERINC5, SERP1, SERPINA10, SERPINA11, SERPINA12, SERPINA5, SERPINA6, SERPINA7, SERPINB1, SERPINB6, SERPINB9, SERPIND1, SERPINE1, SERPINF1, SERPINF2, SERPINI1, SERTAD1, SERTAD2, SERTAD3, SESN1, SETD1A, SETD1B, SETD3,
SETD5, SETD6, SETD9, SETDB1, SETDB2, SF1, SF3A2, SF3A3, SF3B1, SF3B2, SF3B3, SF3B5, SF3B6, SFN, SFPQ, SFR1, SFRP4, SFSWAP, SFT2D1, SFXN5, SGCE, SGF29, SGK2, SGMS1, SGO1,
SGO2, SGTA, SH2B1, SH3BGRL2, SH3BP5L, SH3PXD2A, SH3RF1, SH3TC1, SH3YL1, SHC1, SHC3, SHF, SHLD1, SHOC2, SHPK, SHPRH, SIRAL1, SIRT1, SIRT4, SIRT5, SIRT6, SIVA1, SIX5, SKA1, SKA2,
SKA3, SKAP2, SKIC3, SKIC8, SKIDA1, SKP2, SLBP, SLC10A5, SLC11A2, SLC13A5, SLC16A5, SLC17A1, SLC17A2, SLC17A3, SLC17A5, SLC17A9, SLC19A2, SLC1A5, SLC20A1, SLC20A2, SLC22A10, SLC22A31, SLC22A4, SLC22A9, SLC25A10,
SLC25A11, SLC25A13, SLC25A16, SLC25A19, SLC25A21, SLC25A25, SLC25A28, SLC25A3, SLC25A32, SLC25A33, SLC25A36, SLC25A38, SLC25A44, SLC25A45, SLC25A46, SLC25A6, SLC26A1, SLC29A4, SLC2A1, SLC2A2, SLC2A4RG, SLC2A8, SLC30A1, SLC30A10, SLC30A4,
SLC30A6, SLC30A7, SLC30A9, SLC33A1, SLC33A2, SLC35A5, SLC35B1, SLC35B2, SLC35B4, SLC35D2, SLC35E1, SLC35E2A, SLC35E3, SLC35F5, SLC35F6, SLC35H1, SLC36A1, SLC38A12, SLC38A2, SLC38A3, SLC38A7, SLC39A10, SLC39A13, SLC39A14, SLC39A3,
SLC39A4, SLC39A5, SLC39A6, SLC39A9, SLC3A2, SLC43A1, SLC44A1, SLC45A4, SLC49A4, SLC4A1AP, SLC4A2, SLC50A1, SLC51A, SLC51B, SLC5A6, SLC60A2, SLC67A2, SLC6A6, SLC6A9, SLC71A3P, SLC7A11, SLC7A2, SLC7A5, SLC7A5P2, SLC7A6,
SLC7A6OS, SLC9A1, SLC9B1, SLC9B2, SLCO1B3, SLCO2A1, SLCO4C1, SLIRP, SLMAP, SLU7, SLX4, SLX4IP, SLX9, SMAD3, SMAD4, SMAD6, SMARCA1, SMARCAD1, SMARCAL1, SMARCC2, SMARCD2, SMARCE1, SMC2, SMC3, SMC4,
SMC6, SMCR8, SMG1, SMG5, SMG7, SMG7-AS1, SMG8, SMIM12, SMIM13, SMIM14, SMIM26, SMIM7, SMNDC1, SMPD4, SMPDL3A, SMU1, SMYD5, SNAP47, SNAPC3, SNAPC5, SNF8, SNHG1, SNHG11, SNHG12, SNHG20,
SNHG29, SNHG3, SNHG32, SNHG5, SNHG8, SNHG9, SNIP1, SNORA13, SNORA14B, SNORA16A, SNORA21, SNORA24, SNORA25, SNORA3A, SNORA44, SNORA48, SNORA50C, SNORA55, SNORA57, SNORA61, SNORA64, SNORA67, SNORA70, SNORA71D, SNORA71E,
SNORA78, SNORA7A, SNORA80B, SNORA84, SNORD101, SNORD104, SNORD110, SNORD12, SNORD12B, SNORD12C, SNORD15A, SNORD16, SNORD17, SNORD18A, SNORD1C, SNORD2, SNORD25, SNORD26, SNORD27, SNORD28, SNORD29, SNORD34, SNORD35A, SNORD35B, SNORD42B,
SNORD43, SNORD44, SNORD45A, SNORD45C, SNORD46, SNORD48, SNORD49A, SNORD49B, SNORD50A, SNORD50B, SNORD54, SNORD55, SNORD58A, SNORD58B, SNORD58C, SNORD59A, SNORD60, SNORD61, SNORD68, SNORD74, SNORD75, SNORD76, SNORD77, SNORD95, SNRNP200,
SNRNP27, SNRNP35, SNRNP48, SNRNP70, SNRPA, SNRPA1, SNRPB, SNRPB2, SNRPC, SNRPD1, SNRPD2, SNRPD3, SNRPE, SNRPF, SNRPG, SNTB1, SNX1, SNX13, SNX14, SNX15, SNX16, SNX17, SNX21, SNX29, SNX5,
SOAT1, SOAT2, SOCS2, SOCS5, SOCS7, SOD1, SOD2, SON, SORL1, SOS1, SOX12, SOX9, SP1, SP140L, SP2, SP3, SP4, SP5, SPA17, SPAG16, SPAG4, SPAG7, SPAG9, SPAST, SPATA17,
SPATA2, SPATS2L, SPC24, SPCS1, SPEN, SPEN-AS1, SPHK1, SPHK2, SPIRE2, SPNS1, SPOP, SPOUT1, SPPL2A, SPPL2B, SPRED2, SPRING1, SPRY1, SPRYD4, SPSB1, SPTBN1, SPTLC1, SPTY2D1, SRA1, SRARP, SRC,
SRCAP, SREBF2, SREK1, SREK1IP1, SRF, SRFBP1, SRI, SRP14, SRP19, SRP54, SRP72, SRP9, SRPK1, SRRM1, SRRM2, SRRT, SRSF1, SRSF10, SRSF11, SRSF2, SRSF3, SRSF5, SRSF6, SRSF7, SRSF8,
SS18L2, SSBP1, SSBP3, SSNA1, SSR1, SSR3, SSUH2, ST13, ST3GAL2, ST6GAL1, STAG1, STAG2, STAM, STAM2, STAMBP, STARD10, STARD4, STARD7, STAT1, STAT2, STAT3, STAT5B, STAT6, STAU1, STC2,
STEAP1, STEAP2, STEEP1, STIL, STIP1, STK11IP, STK16, STK25, STK35, STK38L, STK4, STKLD1, STN1, STOM, STOML2, STRADA, STRADB, STRIP1, STRN, STRN3, STT3A, STT3B, STX10, STX16, STX16-NPEPL1,
STX18, STX4, STXBP4, STXBP5, STYXL1, SUB1, SUCLG1, SUFU, SUGCT, SUGT1, SULT1A2, SULT1E1, SULT2A1, SUMF1, SUMF2, SUMO2, SUN2, SUN5, SUOX, SUPT16H, SUPT3H, SUPT4H1, SUPT5H, SUPT6H, SUPT7L,
SUPV3L1, SURF4, SWI5, SYF2, SYN3, SYNCRIP, SYNGAP1, SYNGR4, SYNJ2, SYNRG, SYS1, SYS1-DBNDD2, SYVN1, TAB1, TACC3, TACO1, TACR2, TADA1, TADA2A, TADA3, TAF10, TAF11, TAF15, TAF1A, TAF1B,
TAF1D, TAF2, TAF4, TAF8, TAF9, TANK, TAOK1, TAOK2, TAOK3, TAPBPL, TARBP2, TARDBP, TARS1, TARS2, TAS1R1, TATDN1, TATDN2, TATDN3, TBC1D10B, TBC1D13, TBC1D17, TBC1D19, TBC1D23, TBC1D4, TBC1D5,
TBC1D8B, TBC1D9, TBCC, TBCCD1, TBCD, TBCE, TBCK, TBL1X, TBL3, TBP, TBPL1, TBX3, TBX6, TCAF1, TCEA1, TCERG1, TCHP, TCIM, TCIRG1, TCP1, TCP11L2, TCTA, TDG, TDP2, TDRD3,
TDRKH, TEAD1, TEDC1, TEFM, TEN1, TEN1-CDK3, TENT5A, TEPSIN, TERF2, TERF2IP, TESK2, TET1, TEX10, TEX14, TF, TFAM, TFAP4, TFB1M, TFB2M, TFCP2, TFIP11, TFPI, TFPT, TFR2, TFRC,
TGDS, TGFBR2, TGIF2, TGIF2-RAB5IF, TGOLN2, TGS1, THADA, THAP11, THAP2, THAP4, THAP5, THAP6, THAP8, THEM4, THNSL1, THOC1, THOC2, THOC6, THOP1, THPO, THRAP3, THSD1P1, THUMPD1, THUMPD3, TIA1,
TIAL1, TIGD1, TIGD2, TIMM10, TIMM10B, TIMM13, TIMM21, TIMM22, TIMM29, TIMM44, TIMM9, TIMMDC1, TINAG, TINAGL1, TINF2, TIPARP, TIPARP-AS1, TIPIN, TIPRL, TJAP1, TJP2, TK1, TKFC, TLCD1, TLE1,
TLE3, TLE6, TLN1, TLX2, TM2D1, TM2D3, TM4SF1, TM4SF5, TM9SF1, TM9SF4, TMA16, TMBIM1, TMBIM4, TMBIM6, TMCO1, TMCO6, TMED1, TMED10, TMED2, TMED6, TMED7, TMED7-TICAM2, TMEM101, TMEM106A, TMEM106B,
TMEM115, TMEM116, TMEM120A, TMEM123, TMEM126A, TMEM126B, TMEM127, TMEM129, TMEM135, TMEM138, TMEM139, TMEM140, TMEM141, TMEM143, TMEM14B, TMEM14C, TMEM167A, TMEM167B, TMEM169, TMEM170A, TMEM179B, TMEM18, TMEM184C, TMEM186, TMEM198,
TMEM198B, TMEM203, TMEM205, TMEM208, TMEM209, TMEM212, TMEM214, TMEM216, TMEM219, TMEM223, TMEM230, TMEM234, TMEM237, TMEM238, TMEM242, TMEM245, TMEM248, TMEM256, TMEM256-PLSCR3, TMEM258, TMEM260, TMEM267, TMEM33, TMEM38A, TMEM39A,
TMEM41A, TMEM51, TMEM51-AS1, TMEM68, TMEM69, TMEM79, TMEM87A, TMEM94, TMIGD1, TMPO, TMPPE, TMT1A, TMTC3, TMUB2, TMX2, TMX2-CTNND1, TMX3, TNFAIP1, TNFAIP3, TNFAIP8, TNFRSF10B, TNFRSF10D, TNFRSF12A, TNFRSF19, TNFSF10,
TNFSF15, TNFSF4, TNKS, TNP2, TNPO2, TNPO3, TNRC18, TNRC6B, TNS3, TOB1, TOB2, TOB2P1, TOGARAM1, TOM1, TOMM20, TOMM22, TOMM34, TOMM40, TOMM5, TOMM6, TOMM70, TOP1, TOP2A, TOP3A, TOP3B,
TOPORS, TOR1A, TOR1AIP1, TOR1AIP2, TOR4A, TOX4, TP53, TP53BP2, TP53I3, TPD52L2, TPGS1, TPI1P2, TPP1, TPR, TPRKB, TPX2, TRA2A, TRA2B, TRAF3IP2-AS1, TRAF4, TRAF7, TRAIP, TRAK2, TRAPPC12, TRAPPC13,
TRAPPC14, TRAPPC2B, TRAPPC2L, TRAPPC3, TRAPPC4, TRAPPC6A, TRAPPC6B, TRAPPC8, TRDMT1, TRIAP1, TRIB1, TRIM15, TRIM23, TRIM25, TRIM37, TRIM38, TRIM4, TRIM41, TRIM44, TRIM46, TRIM47, TRIM5, TRIM52, TRIM7, TRIM71,
TRIP12, TRIP4, TRIQK, TRIR, TRMO, TRMT1, TRMT10A, TRMT10C, TRMT11, TRMT112, TRMT13, TRMT2A, TRMT44, TRMT6, TRMT61B, TRNAU1AP, TRNP1, TRPC1, TRPC4AP, TRUB1, TRUB2, TSACC, TSC2, TSC22D4, TSEN15,
TSEN2, TSEN54, TSG101, TSGA10, TSLIG1, TSLIG2, TSLIG3A, TSN, TSNAX, TSNAX-DISC1, TSNAXIP1, TSPAN31, TSPAN4, TSPAN8, TSPEAR-AS2, TSPO2, TSPYL4, TSR3, TSSC4, TSSK6, TSTD2, TTC1, TTC13, TTC14, TTC17,
TTC21B, TTC27, TTC31, TTC32, TTC33, TTC38, TTC41P, TTC5, TTC9C, TTI1, TTI2, TTK, TTLL4, TTLL5, TTR, TUBA1B, TUBA1C, TUBB2A, TUBD1, TUBG2, TUBGCP3, TUBGCP6, TUFM, TUG1, TUSC2,
TUT1, TVP23B, TWF2, TWNK, TXLNA, TXN2, TXNDC11, TXNDC12, TXNDC15, TXNDC9, TXNIP, TXNL1, TXNL4B, TYMP, TYMS, TYMSOS, TYSND1, TYW3, TYW5, U2AF2, U2SURP, UAP1, UBA1, UBA52, UBALD2,
UBAP2, UBAP2L, UBB, UBC, UBE2B, UBE2D2, UBE2D3, UBE2F, UBE2F-SCLY, UBE2M, UBE2Q1, UBE2Q2P1, UBE2T, UBE2W, UBE2Z, UBE3B, UBE3D, UBE4A, UBE4B, UBFD1, UBIAD1, UBL5, UBL7, UBOX5, UBP1,
UBQLN1, UBQLN4, UBR2, UBR5, UBXN1, UBXN4, UBXN6, UBXN8, UCHL3, UCHL5, UCK2, UCKL1, UEVLD, UFC1, UFD1, UFL1, UFM1, UFSP2, UGDH, UGGT1, UGP2, UGT2A3, UGT2B4, UGT2B7, UIMC1,
ULK4, UMPS, UNC45A, UNC50, UNC5CL, UNC93A, UNK, UPF2, UPP1, UQCC1, UQCC3, UQCC6, UQCR10, UQCRB, UQCRC2, UQCRH, UQCRQ, URGCP-MRPS24, UROC1, UROD, USE1, USF1, USO1, USP1, USP15,
USP16, USP18, USP19, USP28, USP3, USP30, USP32, USP34, USP35, USP36, USP37, USP39, USP4, USP40, USP42, USP48, USP5, USP53, USPL1, UTP14C, UTP15, UTP18, UTP23, UTP3, UTS2B,
UVRAG, UXS1, VAC14, VAMP5, VAMP8, VASN, VASP, VCF1, VCPIP1, VDAC1, VDAC2, VEGFA, VEZF1, VEZT, VIL1, VIPAS39, VIRMA, VKORC1, VMA12, VMA22, VMAC, VMO1, VMP1, VNN3P, VPS11,
VPS13B, VPS16, VPS25, VPS26C, VPS28, VPS29, VPS33A, VPS33B, VPS37A, VPS45, VPS4B, VPS50, VPS54, VPS72, VRK2, VSNL1, VTA1, VTI1A, VTN, VTRNA1-1, VTRNA1-2, VTRNA1-3, WARS2, WASF1, WASF2,
WASH2P, WASHC2A, WASHC2C, WASHC5, WBP1, WBP11, WBP1L, WBP2, WBP4, WDFY1, WDPCP, WDR1, WDR11, WDR12, WDR24, WDR31, WDR33, WDR35, WDR36, WDR4, WDR43, WDR45B, WDR48, WDR55, WDR5B,
WDR6, WDR62, WDR70, WDR74, WDR75, WDR77, WDR81, WDR83OS, WDR89, WDSUB1, WEE1, WFIKKN1, WIPF2, WIPI1, WNK4, WRAP53, WRNIP1, WSB1, WTAP, WWC2, WWC2-AS2, WWOX, WWP1, WWP2, XAB2,
XBP1, XKR9, XPC, XPNPEP3, XPO1, XPO5, XRCC2, XRCC4, XRCC5, XRN1, XRN2, XTBD1, XXYLT1, YAE1, YAP1, YARS1, YARS2, YBX3, YIPF2, YIPF3, YIPF4, YIPF5, YJU2, YKT6, YME1L1,
YPEL2, YPEL5, YTHDC1, YTHDF2, YWHAE, YWHAQ, ZBED11, ZBED5, ZBED8L, ZBTB10, ZBTB11, ZBTB14, ZBTB2, ZBTB20, ZBTB26, ZBTB37, ZBTB4, ZBTB40, ZBTB41, ZBTB45, ZBTB5, ZBTB6, ZBTB7B, ZC3H10, ZC3H12D,
ZC3H13, ZC3H15, ZC3H3, ZC3H4, ZC3H6, ZC3H7A, ZC3H8, ZC3HC1, ZCCHC2, ZCCHC3, ZCCHC4, ZCCHC8, ZCCHC9, ZCWPW1, ZDHHC16, ZDHHC4, ZDHHC5, ZDHHC6, ZER1, ZFAND2B, ZFAND3, ZFAND4, ZFAND5, ZFAND6, ZFAS1,
ZFAT, ZFC3H1, ZFP1, ZFP36L1, ZFP36L2, ZFP64, ZFP91, ZFP91-CNTF, ZFPL1, ZFYVE1, ZFYVE26, ZFYVE27, ZGPAT, ZGRF1, ZHX2, ZKSCAN1, ZKSCAN2, ZKSCAN3, ZKSCAN4, ZKSCAN8, ZMAT2, ZMAT5, ZMIZ1, ZMPSTE24, ZMYM6,
ZMYND11, ZNF101, ZNF112, ZNF12, ZNF133, ZNF140, ZNF142, ZNF143, ZNF148, ZNF165, ZNF180, ZNF184, ZNF189, ZNF195, ZNF2, ZNF200, ZNF205, ZNF207, ZNF212, ZNF219, ZNF221, ZNF223, ZNF225, ZNF226, ZNF227,
ZNF230, ZNF24, ZNF252P, ZNF252P-AS1, ZNF256, ZNF26, ZNF263, ZNF268, ZNF271P, ZNF277, ZNF280D, ZNF282, ZNF292, ZNF3, ZNF300, ZNF318, ZNF335, ZNF337, ZNF33B, ZNF34, ZNF343, ZNF346, ZNF350, ZNF362, ZNF367,
ZNF37BP, ZNF384, ZNF391, ZNF394, ZNF398, ZNF408, ZNF410, ZNF425, ZNF436, ZNF436-AS1, ZNF441, ZNF443, ZNF444, ZNF445, ZNF446, ZNF451, ZNF460, ZNF461, ZNF503, ZNF503-AS2, ZNF507, ZNF510, ZNF512, ZNF512B, ZNF516,
ZNF518A, ZNF524, ZNF526, ZNF530, ZNF543, ZNF547, ZNF552, ZNF555, ZNF561, ZNF562, ZNF564, ZNF57, ZNF572, ZNF579, ZNF584, ZNF599, ZNF605, ZNF606, ZNF620, ZNF622, ZNF623, ZNF628, ZNF644, ZNF646, ZNF653,
ZNF668, ZNF670, ZNF670-ZNF695, ZNF680, ZNF687, ZNF688, ZNF689, ZNF69, ZNF7, ZNF704, ZNF710, ZNF721, ZNF747, ZNF76, ZNF764, ZNF768, ZNF771, ZNF776, ZNF778, ZNF780A, ZNF781, ZNF787, ZNF79, ZNF792, ZNF799,
ZNF823, ZNF830, ZNF839, ZNF846, ZNF878, ZNF92, ZNFX1, ZNHIT2, ZNRD2, ZNRF1, ZRANB2, ZRANB3, ZSCAN12, ZSCAN16, ZSCAN22, ZSCAN25, ZSCAN26, ZSCAN30, ZSCAN31, ZSCAN9, ZSWIM3, ZSWIM8, ZUP1, ZW10, ZWILCH,
ZZZ3
